GO term: detection of bacterium
Species: Sus scrofa
Database: Gene Ontology annotations
Description: The series of events in which a stimulus from a bacterium is received and converted into a molecular signal.
Identifier: GO:0016045
Synonyms: detection of bacteria
Parent terms: is a response to bacterium; is a detection of other organism
Child terms with annotated genes: detection of bacterial lipoprotein (1)
Aspect: biological process
Evidence codes: IEA electronic annotation; ISS sequence or structural similarity

Genes annotated directly (2):
- PGLYRP2 (peptidoglycan recognition protein 2): involved in, IEA; ISS
- PGLYRP1 (peptidoglycan recognition protein 1): involved in, IEA

Further genes annotated to more specific terms (1):
- SSC5D (scavenger receptor cysteine rich family member with 5 domains)
